Organism: Homo sapiens
Source: GeneSigDB
Tissue: Breast
Study organism: Human
Platform: multiple platforms
Source paper: PMID 17683518, 813GeneTable1

Genes (676):
ASF1A, TTC9, CSRP2, QARS, FGL2, DPP8, AP1S2, SNRPC, NDN, NID2, SURF2, ADK, LSM5, CRY2, RAD51, ORMDL2, BAZ1A, FH, PRPF31, COL5A2, CD3G, VDR, PSMD4, PDE6B, SYNE2,
HMGCL, COX5B, HSF1, TLR2, TRIM2, MRPL3, COL15A1, KHDC4, RPS3, RRM2, MYLIP, HEBP2, GPRC5C, FAM3C, CIB2, H3C1, ENPP1, CEBPD, LIMS2, SMTN, PSPH, ABLIM3, MMP7, FBXO28, DTYMK,
POLR3E, CKB, BAG2, CTPS1, COPG2, NMB, RELB, GLRX, ZNF302, SOX11, CKS1B, ATP6V1B1, IL1RAP, FBN1, NUDT1, SLC35D1, APOD, VGLL1, SH3YL1, FCGBP, XCL2, HLA-DRB5, FOXA1, CXCL9, MID1,
MAOB, SNRPE, CX3CL1, TBX2, MPHOSPH6, EBP, CALM1, GTF2H2, ZNF207, ATP1B1, PTK6, SSRP1, PROM1, CBR3, GABRP, RPS15, S100A6, NAV1, DRG2, WDR41, UBE2V2, EIF4A2, SEC61A1, RNF5, MVP,
GLRB, HNMT, TERF1, MT2A, KLHDC2, HSPD1, RPL4, TNFRSF17, GATA3, SLIT3, DGCR2, GSTM3, EIF5A2, BCKDK, C1QA, UBD, HACD2, DAPP1, PLAU, PON2, STARD7, RAB35, FZD7, ADAM12, RAD21,
DPP3, RPL35A, PABPC1, PYCARD, IGBP1, NARS1, HMGN1, H3C12, PTMA, RGS1, BFAR, IFI30, CDC25B, CD164, DNMT3B, COMMD8, HLA-DQB1, PDHA1, SNRPD2, TCFL5, PLSCR1, NDUFS5, RNF103, TAP1, NPM1,
ATP5MC2, CD28, AP3D1, PRRX2, FOXD1, CEP170B, TLE1, SRPK1, MGAT4A, SNRPD3, ATP6V1G1, KPNA2, PPP1R1A, COX7A2, EGR1, DUSP1, AHNAK, PDCD10, VRK2, DUSP5, SYNCRIP, DUSP6, RAB4B, ZHX3, APOL3,
TFAP2B, PCNA, ELAPOR1, ZFR, LAMTOR5, NUP133, ZNF226, GAMT, SLC7A7, TYMS, EEF1D, LARS2, MAP4K5, ACVR1, SPARCL1, TPM4, DHRS7, RPA3, CCN2, FGF13, CRAT, SNRPF, ANK3, RTCA, NET1,
UQCRB, HIPK1, ISG20, ARHGDIB, FHL2, IRF7, CNN2, OLFM1, IFITM1, IFI44, RFXANK, MARK2, MRPS33, GPX4, TOMM20, VAV3, DCN, CYC1, PHIP, SELENOW, PLA2G4A, TRO, MAEA, LDHB, SNU13,
FABP7, PAPSS1, UNG, CXCR3, ERBB2, CHAF1A, PRKX, TPT1, KIFC1, TCF7L2, ZNHIT1, JUNB, NFIA, RNASEH2A, GSTP1, GART, ZNF593, CALD1, AKR1A1, GALNT7, LCP1, EPAS1, HMOX2, GPR171, CLCA2,
MAFB, PSME2, GP1BB, SLCO3A1, HLA-B, LIMK1, SP110, VPS13A, YWHAZ, LY9, MCM2, DAP, ACTB, CD69, SLC2A1, S100A7, LACTB2, MRPS27, HMGCR, SOD2, LGALS3, RANBP2, KYNU, DAAM1, HTATIP2,
GTPBP4, ATP5F1D, LTF, REPIN1, GFOD1, CD53, ZDHHC7, COL6A1, DNALI1, DHRS4, DNASE2, UBE2S, DHFR, DACT1, RGS20, SLC1A4, SEMA3C, AGTPBP1, NDUFA5, SMYD2, TXN, TRAP1, PIM2, FXR1, DDX42,
RFC4, KAT8, APRT, WDHD1, PYCR1, BTF3, NDUFB5, RAB31, KLF2, TPI1, DGCR6, PGM3, CP, NRIP1, AHCY, LAMB3, CXCL10, FBXO21, CLMN, LGALS1, RNASET2, ARPC1B, H2AC15, GNA11, ICA1,
TFF3, CDK2AP1, STUB1, DDT, PURA, LYPLA1, RNF11, POLR2L, SMS, SSB, IDH1, AARS1, HLA-DRB1, RPS17, CCDC6, PDLIM3, RPS9, MID1IP1, GLB1, NME4, GSS, ARL6IP4, BZW1, MYB, TUSC3,
HDGF, TRIM22, LTBP1, CAT, TXNL4B, CDKN2A, CTSC, ALDH9A1, CLIC2, ITPR3, DHX9, SPARC, AQR, NPDC1, S100A8, CHSY1, LEPROTL1, NFE2L3, IRX4, PSMB1, GOLGB1, UQCRC2, NELFE, AIP, EXOSC4,
USP7, EI24, MMP11, MX1, PRAME, FTSJ3, AP2A2, PTPRC, SLC16A3, DDIT4, LY96, MT1G, GMNN, PLPP3, GALNT1, RPL36, TFG, NMU, COL3A1, IFNGR1, DECR2, CD2, NUDT11, KIF11, ELOC,
IFIT1, COL9A3, COPB2, ADAMTS2, AIF1, WDR1, ITGB2, PPP2R2D, RUNX3, ADAM8, PSMB10, CTNNBIP1, RHOBTB2, CDK2, STXBP3, PCK2, NUCB2, NDUFV1, HSBP1, IGLC2, UBE2L6, CKS2, PFDN2, C3, IFI16,
PLS3, TCEAL9, MRPL33, GZMB, ERH, PRKCI, MCCC1, ARNT2, CDCA8, MBD4, UCHL5, S100A14, PHKB, STRN4, FYB1, CAMLG, ING4, MSN, AXL, CTSH, NFIB, LMCD1, P2RY2, LRP10, CFL1,
ID1, CDC23, IMPACT, PLK2, RRS1, IFITM2, IL10RA, THBS2, GGH, FZD4, SRP9, GCLM, SEPHS1, PPP1R7, DUSP4, TGFBR1, RPS2, SHTN1, H2BC5, NQO1, CTDSPL, SOD3, HLA-F, ADA, PDGFRL,
FAU, HDAC2, ALDH4A1, RGS5, HLA-G, GSN, EDIL3, PLAC8, IPO7, DAP3, BCAP31, APLP2, DEFB1, EIF5B, CD63, HK1, ACTL6A, EIF2B2, RPL37, IGFBP2, RARRES1, CNN3, CKLF, RGS2, GPI,
GDI2, SNRPA1, COX6A1, KRT5, SRP54, IVNS1ABP, CD59, CYB561D2, KLF8, STMN1, CCN5, NANS, QPRT, PSMD1, ABL1, TBK1, TOM1L2, CRYAB, FADS2, NR3C1, DRAP1, POLR2E, PTPRM, LAMB1, LILRB3,
RBMX2, PAK1IP1, MRPS17, AR, HLA-DPA1, PER1, KCNN4, TM4SF1, MYCBP, BZW2, PLAAT4, ZFTRAF1, PRKACA, AZGP1, ATR, DVL1, TUBB, GSR, TRIP11, AP3S1, PER2, SDC1, LILRB2, GLI3, ACTA2,
MYCBP2, NCBP2, FRG1, MYO5C, DDB1, MAP7, ACTG1, HSPA14, PMM2, RPL36AL, PLEK, CDH11, OVOL1, PIP, RAI14, EMP1, UBP1, CTSZ, BANP, NHERF1, RPS29, PREB, XRCC5, CSTF3, CCL4,
HMGB2, GAS1, RPL22, NDUFB8, CHI3L2, LYN, ARPC3, PRPSAP1, SASH1, ARMCX2, NFKBIA, RNPS1, S100A9, MRPL23, PHF3, BNIP3L, CLN3, HCFC1R1, TIMM9, UROD, DHX29, ADH1B, VPS28, ZNF146, H2BC11,
KTN1, GMPS, EIF4G1, NDRG1, KRT23, HLA-DPB1, ZNF239, SSR4, ESRRA, MCM3, NPY4R, SCRIB, GMPR2, CST3, ODF2, CDC20, DKC1, PAICS, FBP1, H1-0, CXCL13, SERPINB5, PDGFC, DIAPH2, S100P,
ZBTB5, POLR2F, MGLL, TBCE, HGS, NDUFA1, KLK6, ECHDC1, SPP1, SEPHS2, COL5A1, H3-3A, NME1, RREB1, EN1, SFRP1, ADAMDEC1, PRKAR2B, APEX1, ALOX5, ICMT, TUBB4A, ZFP36, KRT17, WSB2,
GUK1, ILF2, SC5D, GALNT10, CALM3, IGLL1, STAT1, SCFD1, HLA-DRA, ALDH2, ACTG2, FHOD1, BLVRA, TNFRSF14, ZNF200, SAMSN1, ARHGEF10, NNMT, SLCO2A1, HLA-A, INHBB, SERPINA3, NMI, NASP, DOCK1,
MRPS31

Signature: Breast_Teschendorff07_813genes_ERneg
813 genes with negative kurtosis expression profiles over 186 ER- tumors  together with predicted number of clusters and Fisher's test P value with outcome as binary phenotype
